basic amino acid transport (GO:0015802)
Homo sapiens, miEAA, GO Annotations indirect mature

microRNAs (2):
- hsa-miR-382-5p
- hsa-miR-548e-5p
